GO term: 3alpha,7alpha,12alpha-trihydroxy-5beta-cholestanoyl-CoA 24-hydroxylase activity
Species: Bos taurus
Database: Gene Ontology annotations
Description: Catalysis of the reaction: (25R)-3alpha,7alpha,12alpha-trihydroxy-5beta-cholestan-26-oyl-CoA + H2O + acceptor = (24R,25R)-3alpha,7alpha,12alpha,24-tetrahydroxy-5beta-cholestan-26-oyl-CoA + reduced acceptor.
Identifier: GO:0033791
Parent terms: is a oxidoreductase activity, acting on CH or CH2 groups
Aspect: molecular function
Evidence codes: IEA electronic annotation

Genes annotated directly (1):
- ACOX2 (acyl-CoA oxidase 2): enables, IEA
